Gene set: signaling pattern recognition receptor activity
Species: Homo sapiens
Database: Harmonizome dataset GO Molecular Function Annotations 2015
Description: Combining with a pathogen-associated molecular pattern (PAMP), a structure conserved among microbial species, or damage-associated molecular pattern (DAMP), an endogenous molecule released from damaged cells), and transmitting a signal to initiate a change in cell activity. (Gene Ontology, GO_0008329)
Link: http://amigo.geneontology.org/amigo/term/GO:0008329
Set type: molecular function

Genes (17):
CD14, CD36, CLEC7A, COLEC12, DMBT1, FCN1, LY96, MARCO, PGLYRP1, PGLYRP2, PGLYRP3, PGLYRP4, PTAFR, SCARB1, TLR2, TLR4, TRIM5
